Organism: Dictyostelium discoideum
Source: Gene Ontology annotations
Aspect: molecular function
Evidence codes: IBA biological aspect of ancestor; IDA direct assay; IEA electronic annotation; IMP mutant phenotype; ISS sequence or structural similarity

Genes annotated directly (7):
- DDB_G0284155 (phospholipase D): enables, IEA; IBA
- pldY (phospholipase D3): enables, IEA
- pldC (phospholipase D1): enables, IEA; ISS; IBA
- pldA (phospholipase D1): enables, IEA; ISS; IBA
- pldB (phospholipase D1): enables, IMP PMID:20950684; IDA PMID:28257811; IEA; IBA
- pldG (glycosylphosphatidylinositol phospholipase D): enables, ISS
- pldZ (phospholipase D3): enables, IEA

Further genes annotated to more specific terms (3):
DDB_G0293392 DDB_G0281695 DDB_G0271270

GO term: D-type glycerophospholipase activity
A glycerophospholipase activity that cleaves the second phosphodiester bond between the phosphate and phospholipid, releasing a phosphatidic acid.
Identifier: GO:0004630
Synonyms: D-type phospholipase activity; phospholipase D activity
Parent terms: is a glycerophospholipase activity; is a phosphoric diester hydrolase activity
Child terms with annotated genes: GPI anchor phospholipase D activity (1); cardiolipin phospholipase D activity (1); N-acylphosphatidylethanolamine-specific phospholipase D activity (2); glycosylphosphatidylinositol phospholipase D activity (1)
